Ip6k1
Mus musculus, miEAA, miRTarBase mature

microRNAs (2):
- mmu-miR-149-5p
- mmu-miR-541-5p
